Curated Gene Ontology annotations of one organism
Evidence codes: EXP inferred from experiment; IDA direct assay

peptidoglycan biosynthetic process (biological process, GO:0009252)
- femX (UDP-N-acetylmuramoylpentapeptide-lysine N(6)-alanyltransferase): involved in, IDA PMID:11083873

UDP-N-acetylmuramoylpentapeptide-lysine N6-alanyltransferase activity (molecular function, GO:0047206)
- femX: enables, IDA PMID:11083873; enables, EXP PMID:4248527

Organism: Weissella viridescens
